GO term: exon-exon junction complex disassembly
Species: Mus musculus
Database: Gene Ontology annotations
Description: The disaggregation of an exon-exon junction complex into its constituent components.
Identifier: GO:1903259
Synonyms: EJC disassembly
Parent terms: is a protein-containing complex disassembly
Aspect: biological process
Evidence codes: IBA biological aspect of ancestor; IEA electronic annotation; ISO sequence orthology

Genes annotated directly (1):
- Pym1 (PYM homolog 1, exon junction complex associated factor): involved in, IEA; IBA; ISO
